specific developmental disorder
Homo sapiens, Harmonizome dataset DISEASES Curated Gene-Disease Association Evidence Scores

A developmental disorder of mental health that categorizes specific learning disabilities and developmental disorders affecting coordination. (Human Disease Ontology, DOID_0060038)

Set type: disease
Association: gene-disease associations by integrating evidence from manual literature curation
Measurement: association by literature curation

Genes (220):
ACSL4, ACTB, ACTG1, ADAT3, AFF2, AHDC1, AIFM1, ALDH18A1, ALDH3A2, ANK3, ANKRD11, AP1S1, AP1S2, ARHGEF6, ARID1A, ARID1B, ARL6, ARX, ASNS, ASPM, ATP6AP2, ATP8A2, ATR, ATRX, BBS1,
BBS10, BBS12, BBS2, BBS4, BBS5, BBS7, BBS9, BCAP31, BRAF, BRWD3, C12orf57, C2CD3, CA8, CACNG2, CAMTA1, CASK, CC2D1A, CCBE1, CDH15, CDK5RAP2, CDKL5, CEP135, CEP152, CEP290, CEP63,
CLIC2, CLN8, COG6, CPAP, CRADD, CRBN, CTCF, CTNNB1, CUL4B, DCHS1, DEAF1, DLG3, DNA2, DNMT3A, DOCK8, DYNC1H1, DYRK1A, EFTUD2, EHMT1, ELOVL4, EML1, EPB41L1, ERCC6, EYA1, FAT4,
FGFR1, FGFR2, FMR1, FOXG1, FOXP1, FTSJ1, GATAD2B, GDI1, GMPPA, GRIA3, GRIK2, GRIN1, GRIN2B, HCFC1, HDAC4, HDAC8, HERC2, HPD, HSD17B10, HUWE1, IGBP1, IL1RAPL1, INPP5E, IQSEC2, IRX5,
KCNE5, KCNJ10, KCNK9, KCNQ2, KDM5C, KDM6A, KIF1A, KIF7, KIRREL3, KNL1, KPTN, KRAS, L1CAM, LARP7, MAN1B1, MAOA, MAP2K1, MAP2K2, MAPK10, MBD5, MCPH1, MECP2, MED12, MED23, MEF2C,
MKKS, MKS1, NEXMIF, NIN, NIPBL, NSDHL, NSUN2, OPHN1, PACS1, PAK3, PAX1, PAX6, PCDH19, PGAP1, PGAP2, PGAP3, PHF6, PHF8, PIGL, PIGO, PIGV, PNKP, PQBP1, PRPS1, PRSS12,
PTDSS1, RAB39B, RAB3GAP2, RAB40AL, RAD21, RBBP8, RBM28, RPS6KA3, SATB2, SCN8A, SEPSECS, SHROOM4, SLC35A3, SLC6A8, SLC9A6, SLITRK1, SMARCA2, SMARCA4, SMARCB1, SMARCE1, SMC1A, SMC3, SMS, SOBP, SOX11,
SOX3, SPTAN1, SRD5A3, SRPX2, ST3GAL3, ST3GAL5, STIL, STXBP1, SYNGAP1, SYP, TAF2, TAT, TBC1D24, TBCE, TCF4, TECR, THOC6, TMCO1, TMEM67, TRAPPC9, TRIM32, TSPAN7, TTC21B, TTC8, TUSC3,
TXNDC12, UBE2A, UBE3B, UPF3B, USP9X, VLDLR, VPS53, WASHC4, WDPCP, WDR62, WDR81, ZBTB16, ZBTB18, ZC4H2, ZDHHC15, ZDHHC9, ZEB2, ZNF335, ZNF711, ZNF81
